Organism: Mus musculus
Source: Enrichr library MGI Mammalian Phenotype Level 4 2024
Set type: genes associated with a phenotype
Resource: http://www.informatics.jax.org/

Genes (51):
Adamts3 Ambra1 Anapc15 Apaf1 Bbox1 Cacna2d2 Calu Cecr2 Cep41 Col4a2 Ctnnal1 Cyfip2 En1 Erbb3 Galc Gbx2 Gli3 Grid2 H13 Hoxa1 Inpp5e Kif2a Laptm4b Lemd2 Luzp1
Lynx1 MORC2 Napa Otx2 Patz1 Pax3 Phgdh Polb Pou4f1 Psph Pygo2 Rala Ranbp1 Rfx4 Rpgrip1l Rps7 Scrib Setd5 Slc25a1 Smad1 Smad9 Snx3 Ss18l1 Tulp3 Usp14
Vangl2

Gene list: Abnormal Hindbrain Morphology MP:0000841
